Organism: Xenopus laevis
Source: Gene Ontology annotations
Aspect: biological process
Evidence codes: ISS sequence or structural similarity

Genes annotated directly (1):
- eif2s1.S (eukaryotic translation initiation factor 2 subunit alpha S homeolog): acts upstream of or within, ISS

GO term: negative regulation of translational initiation in response to stress
Any process that stops, prevents or reduces the rate of translation initiation as a result of a stimulus indicating the organism is under stress.
Identifier: GO:0032057
Synonyms: down regulation of translation initiation in response to stress; down-regulation of translation initiation in response to stress; downregulation of translation initiation in response to stress
Parent terms: is a negative regulation of translational initiation; part of response to stress
